Bacillus subtilis subsp. subtilis str. 168: curated Gene Ontology annotations (part 1 of 6)
Source: UniProt-GOA
Evidence codes: EXP inferred from experiment; IDA direct assay; IEP expression pattern; IGC genomic context; IGI genetic interaction; IMP mutant phenotype; IPI physical interaction; ISA sequence alignment; ISS sequence or structural similarity; NAS non-traceable author statement; TAS traceable author statement

DnaA-oriC complex (cellular component, GO:1990101)
- dnaA (Chromosomal replication initiator protein DnaA): part of, IDA PMID:35576203

RQC complex (cellular component, GO:1990112)
- rqcP (RQC P-site tRNA stabilizing factor): part of, IDA PMID:34255840
- rqcP2 (Ribosome-associated protein quality control protein P2): part of, IMP PMID:38811035
- rqcH (Rqc2 homolog RqcH): part of, IDA PMID:34255840

bacterial nucleoid (cellular component, GO:0043590)
- ylxR (Nucleoid-associated protein YlxR): located in, IDA PMID:30355672
- recF (DNA replication and repair protein RecF): located in, IDA PMID:15186413
- recN (DNA repair protein RecN): located in, IDA PMID:15186413
- recQ (ATP-dependent DNA helicase RecQ): located in, IDA PMID:16385024
- spo0J (Stage 0 sporulation protein J): part of, IDA PMID:9114058
- cshA (DEAD-box ATP-dependent RNA helicase CshA): located in, IDA PMID:16352840
- cshB (DEAD-box ATP-dependent RNA helicase CshB): located in, IDA PMID:16352840
- recO (DNA repair protein RecO): located in, IDA PMID:15186413

cell pole (cellular component, GO:0060187)
- yddE (Uncharacterized protein YddE): part of, IDA PMID:19734305

cell septum (cellular component, GO:0030428)
- ftsH (ATP-dependent zinc metalloprotease FtsH): located in, IDA PMID:10851010
- ftsZ (Cell division protein FtsZ): part of, IDA PMID:18573169
- mreC (Cell shape-determining protein MreC): located in, IDA PMID:15745453; located in, IDA PMID:16101995
- prkC (Serine/threonine-protein kinase PrkC): located in, EXP PMID:25845974
- spoIIM (Stage II sporulation protein M): located in, IDA PMID:17376078; located in, IDA PMID:12502745; located in, IGI with UniProtKB:P37575, UniProtKB:P37968 PMID:17376078

cell tip (cellular component, GO:0051286)
- yciB (Putative L,D-transpeptidase YciB): part of, IDA PMID:20013255

cytoplasm (cellular component, GO:0005737)
- sodA (Superoxide dismutase [Mn]): located in, EXP PMID:10658653; located in, EXP PMID:21856851
- spoVIF (Sporulation-specific transcription factor SpoVIF): located in, EXP PMID:14702409
- ykuU (Putative peroxiredoxin YkuU): located in, ISS
- abfA (Intracellular exo-alpha-(1->5)-L-arabinofuranosidase 1): located in, EXP PMID:18757805
- phrE (Phosphatase RapE inhibitor): located in, ISS
- glnA (Glutamine synthetase): located in, EXP PMID:17001076
- ssbB (Single-stranded DNA-binding protein B): located in, EXP PMID:16009133; located in, EXP PMID:17630974
- dnaB (Replicative helicase loading/DNA remodeling protein DnaB): located in, EXP PMID:20071750; located in, EXP PMID:10844689
- pucF (Allantoate amidohydrolase): located in, ISS
- bbmA (Intracellular maltogenic amylase): located in, ISS
- phrK (RapK inhibitor): located in, ISS
- aadK (Aminoglycoside 6-adenylyltransferase): located in, IDA
- mbl (Cell shape-determining protein Mbl): located in, EXP PMID:17064365
- ymdB (2',3'-cyclic-nucleotide 2'-phosphodiesterase): located in, EXP PMID:26906740
- vmlR (Ribosome protection protein VmlR): located in, IDA PMID:30597160
- rimI (Putative [ribosomal protein bS18]-alanine N-acetyltransferase): located in, ISS
- dinG (3'-5' exonuclease DinG): located in, EXP PMID:21170359
- dnaA: located in, EXP PMID:10844689
- phrG (RapG inhibitor): located in, ISS
- ccrZ (Cell cycle regulator CcrZ): located in, ISS
- panE (2-dehydropantoate 2-reductase): located in, ISS
- hom (Homoserine dehydrogenase): located in, EXP PMID:21856851
- dnaD (Replicative helicase loading/DNA remodeling protein DnaD): located in, EXP PMID:15186423
- soj (Sporulation initiation inhibitor protein Soj): located in, EXP PMID:18854156
- sdpA (Sporulation-delaying protein SdpA): located in, EXP PMID:23687264
- ald (Alanine dehydrogenase): located in, ISS
- phrA (Phosphatase RapA inhibitor): located in, EXP PMID:9200610
- ffh (Signal recognition particle protein): located in, EXP PMID:7511896
- kdgA (2-dehydro-3-deoxy-phosphogluconate aldolase): located in, ISS
- phrC (Competence and sporulation stimulating factor): located in, EXP PMID:8769645; located in, EXP PMID:9200610
- gpsB (Cell cycle adapter protein GpsB): located in, EXP PMID:18776011
- motI (Motility inhibitor MotI): located in, IDA PMID:29196522
- disA (DNA integrity scanning protein DisA): located in, EXP PMID:21566650
- yisK (Oxaloacetate tautomerase YisK): is active in, IDA PMID:38047707
- csaA (Probable chaperone CsaA): located in, EXP PMID:10816431
- cgoX (Coproporphyrinogen III oxidase): located in, EXP PMID:8288631
- cpfC (Coproporphyrin III ferrochelatase): located in, EXP PMID:8119288
- rulS (RNA-binding protein YbxF): located in, EXP PMID:17468242
- rsmB (Probable ribosomal RNA small subunit methyltransferase B): located in, ISS
- bdhA ((R,R)-butanediol dehydrogenase): located in, EXP PMID:21856851
- mutSB (Putative endonuclease MutS2): located in, EXP PMID:27799325
- groEL (Chaperonin GroEL): located in, EXP PMID:21856851
- spxH (ClpXP adapter protein SpxH): located in, EXP PMID:25353645
- pdhB (Pyruvate dehydrogenase E1 component subunit beta): located in, EXP PMID:21856851
- dnaK (Chaperone protein DnaK): located in, EXP PMID:21856851
- dnaI (Replicative helicase loader DnaI): located in, EXP PMID:10844689
- obg (GTPase Obg): located in, EXP PMID:10781545
- treA (Trehalose-6-phosphate hydrolase): located in, EXP PMID:7651129
- fin (Anti-sigma-F factor Fin): located in, EXP PMID:21037003
- ahpC (Alkyl hydroperoxide reductase C): located in, ISS
- hemW (Heme chaperone HemW): located in, ISS
- sirA (Sporulation inhibitor of replication protein SirA): located in, EXP PMID:25041308
- mreBH (Cell shape-determining protein MreBH): located in, EXP PMID:16950129
- phrH (Phosphatase RapH inhibitor): located in, EXP PMID:21908671
- eno (Enolase): located in, EXP PMID:24642254; located in, EXP PMID:21856851
- yueD (Benzil reductase ((S)-benzoin forming)): located in, ISS
- phrF (RapF inhibitor): located in, ISS
- darA (Cyclic di-AMP receptor A): located in, EXP PMID:31061098
- fra (Intracellular iron chaperone frataxin): located in, EXP PMID:21744456

cytosol (cellular component, GO:0005829)
- ald: located in, ISS
- pspA (Phage shock protein A homolog): located in, IDA PMID:34777311

endospore coat (cellular component, GO:0043593)
- prtG (Sporulation-specific cysteine protease PrtG): part of, IMP PMID:10714992

endospore cortex (cellular component, GO:0043595)
- spoIVA (Stage IV sporulation protein A): located in, IMP PMID:11160095
- safA (Spore coat morphogenetic protein SafA): located in, EXP PMID:10714986; located in, EXP PMID:30455281; located in, EXP PMID:30168214

endospore-forming forespore (cellular component, GO:0042601)
- yabQ (Spore protein YabQ): part of, IDA PMID:11283287
- spoIIQ (Stage II sporulation protein Q): part of, IMP PMID:18077456
- spoIVA: located in, IDA PMID:8936302; located in, IDA PMID:9922240; located in, IDA PMID:19775244
- yutH (Endospore coat-associated protein YutH): part of, IDA PMID:15231775
- yabP (Spore protein YabP): part of, IDA PMID:15231775
- splB (Spore photoproduct lyase): located in, IDA PMID:8021181
- spoIIE (Stage II sporulation protein E): part of, IDA PMID:18077456
- yheD (Endospore coat-associated protein YheD): part of, IDA PMID:15231775

extracellular region (cellular component, GO:0005576)
- sodA: located in, EXP PMID:21856851
- sboA (Subtilosin-A): located in, EXP PMID:3936839
- phrE: located in, ISS
- epr (Minor extracellular protease Epr): located in, EXP PMID:3142851; located in, EXP PMID:16553828; located in, EXP PMID:2116590
- phrK: located in, ISS
- cwlQ (Bifunctional muramidase/lytic transglycosylase CwlQ): located in, EXP PMID:33649146
- tapA (TasA anchoring/assembly protein): located in, EXP PMID:21477127; located in, EXP PMID:10559173
- phrG: located in, ISS
- dacC (D-alanyl-D-alanine carboxypeptidase DacC): located in, EXP PMID:22882210
- vpr (Minor extracellular protease Vpr): located in, EXP PMID:1938892
- hom: located in, EXP PMID:21856851
- comX (ComX pheromone): located in, EXP PMID:8168130
- abn2 (Extracellular endo-alpha-(1->5)-L-arabinanase 2): located in, EXP PMID:20883454
- estB (Extracellular esterase EstB): located in, EXP PMID:11583117; located in, EXP PMID:11029590
- phrA: located in, EXP PMID:9200610
- phrC: located in, EXP PMID:9200610; located in, EXP PMID:8769645
- estA (Lipase EstA): located in, EXP PMID:8396026; located in, EXP PMID:11583117
- aprE (Subtilisin E): located in, EXP PMID:7589571
- bdhA: located in, EXP PMID:21856851
- ggt (Glutathione hydrolase proenzyme): located in, EXP PMID:8763966
- groEL: located in, EXP PMID:21856851
- skfA (Sporulation killing factor): located in, EXP PMID:20805502
- pdhB: located in, EXP PMID:21856851
- dnaK: located in, EXP PMID:21856851
- efeB (Deferrochelatase): located in, EXP PMID:15554971
- yukE (Protein YukE): located in, EXP PMID:24798022; located in, EXP PMID:23861817; located in, EXP PMID:24828531
- sdpC (Sporulation delaying protein C): located in, EXP PMID:23687264; located in, EXP PMID:14568161; located in, EXP PMID:12817086
- nprB (Neutral protease B): located in, EXP PMID:1917867
- sunA (SPbeta prophage-derived bacteriocin sublancin-168): located in, IDA PMID:21196935
- wapA (tRNA nuclease WapA): located in, EXP PMID:10658653
- bslA (Biofilm-surface layer protein A): located in, EXP PMID:23904481; located in, EXP PMID:22571672
- yesW (Rhamnogalacturonan endolyase YesW): located in, EXP PMID:17449691
- hag (Flagellin): located in, EXP PMID:21856851; located in, EXP PMID:23144244
- tasA (Major biofilm matrix component): located in, EXP PMID:10049401; located in, EXP PMID:10368135; located in, EXP PMID:16430696
- csn (Chitosanase): located in, EXP PMID:21856851
- phrH: located in, EXP PMID:21908671
- eno: located in, EXP PMID:24642254; located in, EXP PMID:21856851
- phrF: located in, ISS

extrinsic component of plasma membrane (cellular component, GO:0019897)
- motI: located in, IDA PMID:29196522

formate dehydrogenase complex (cellular component, GO:0009326)
- fdhE (Formate dehydrogenase catalytic subunit FdhE): part of, IDA PMID:34748728
- forE (Formate dehydrogenase essential subunit ForE): part of, IDA PMID:34748728; part of, IDA PMID:40855134
- fdhD (Formate dehydrogenase essential subunit FdhD): part of, IDA PMID:34748728
- forC (Formate dehydrogenase catalytic subunit ForC): part of, IDA PMID:40855134; part of, IDA PMID:34748728

host cell (cellular component, GO:0043657)
- phrC: located in, EXP PMID:18005709

intracellular immature spore (cellular component, GO:0042763)
- spoIIT (Sporulation protein SpoIIT): located in, EXP PMID:26735940
- gerW (Spore protein GerW): located in, EXP PMID:23921501
- safA: located in, EXP PMID:30455281; located in, EXP PMID:30168214; located in, EXP PMID:11325931
- cmpA (Cortex morphogenetic protein A): located in, EXP PMID:22463703
- spoIIIL (Forespore factor SpoIIIL): located in, EXP PMID:40609071
- prkA (ATP-dependent protease PrkA): located in, EXP PMID:12662922
- spoVID (Spore coat morphogenetic protein SpoVID): located in, EXP PMID:11325931; located in, EXP PMID:19775244; located in, EXP PMID:30455281

membrane (cellular component, GO:0016020)
- calJ (pH-sensitive calcium channel): is active in, IDA PMID:30930064
- fisB (Fission protein B): located in, EXP PMID:23388828

membrane raft (cellular component, GO:0045121)
- ywjA (Uncharacterized ABC transporter ATP-binding protein YwjA): located in, EXP PMID:22882210; located in, EXP PMID:20713508
- gtaB (UTP--glucose-1-phosphate uridylyltransferase): located in, EXP PMID:23651456
- yknZ (Uncharacterized ABC transporter permease YknZ): located in, EXP PMID:22882210; located in, EXP PMID:20713508
- fhuD (Iron(3+)-hydroxamate-binding protein FhuD): located in, EXP PMID:23651456; located in, EXP PMID:20713508
- bdbD (Disulfide bond formation protein D): located in, EXP PMID:20713508; located in, EXP PMID:22882210
- pbpC (Penicillin-binding protein 3): located in, EXP PMID:22882210; located in, EXP PMID:20713508
- fhuB (Iron(3+)-hydroxamate import system permease protein FhuB): located in, EXP PMID:20713508
- ftsH: located in, EXP PMID:23651456; located in, EXP PMID:22882210; located in, EXP PMID:27362352
- nupN (ABC transporter guanosine-binding protein NupN): located in, EXP PMID:22882210
- feuA (Iron-uptake system-binding protein): located in, EXP PMID:22882210; located in, EXP PMID:20713508
- rbsB (Ribose import binding protein RbsB): located in, EXP PMID:23651456; located in, EXP PMID:22882210
- efeM (Iron uptake system component EfeM): located in, EXP PMID:22882210
- yerH (Uncharacterized lipoprotein YerH): located in, EXP PMID:22882210
- gltT (Proton/sodium-glutamate symport protein): located in, EXP PMID:23651456
- yhfQ (Putative ABC transporter substrate-binding lipoprotein YhfQ): located in, EXP PMID:23651456
- dacC: located in, EXP PMID:20713508; located in, EXP PMID:22882210
- ezrA (Septation ring formation regulator EzrA): located in, EXP PMID:24222488; located in, EXP PMID:22882210
- znuA (High-affinity zinc uptake system protein ZnuA): located in, EXP PMID:22882210
- ypuA (Uncharacterized protein YpuA): located in, EXP PMID:22882210
- yfiY (Probable siderophore-binding lipoprotein YfiY): located in, EXP PMID:23651456
- sppA (Putative signal peptide peptidase SppA): located in, EXP PMID:23651456
- atpD (ATP synthase subunit beta): located in, EXP PMID:20713508
- feuB (Iron-uptake system permease protein FeuB): located in, EXP PMID:20713508; located in, EXP PMID:22882210
- mcpB (Methyl-accepting chemotaxis protein McpB): located in, EXP PMID:23651456
- opuAC (Glycine betaine-binding protein OpuAC): located in, EXP PMID:23651456
- ptsI (Phosphoenolpyruvate-protein phosphotransferase): located in, EXP PMID:23651456
- mcpA (Methyl-accepting chemotaxis protein McpA): located in, EXP PMID:23651456
- mreC: located in, EXP PMID:22882210
- mntA (Manganese-binding lipoprotein MntA): located in, EXP PMID:23651456
- tagU (Polyisoprenyl-teichoic acid--peptidoglycan teichoic acid transferase TagU): located in, EXP PMID:23651456
- kinC (Sporulation kinase C): located in, EXP PMID:27362352; located in, EXP PMID:20713508; located in, EXP PMID:26297017
- yclQ (Petrobactin-binding protein YclQ): located in, EXP PMID:23651456
- mcpC (Methyl-accepting chemotaxis protein McpC): located in, EXP PMID:23651456
- phoR (Alkaline phosphatase synthesis sensor protein PhoR): located in, EXP PMID:25909364
- prsA (Foldase protein PrsA): located in, EXP PMID:20713508; located in, EXP PMID:22882210
- oppA (Oligopeptide-binding protein OppA): located in, EXP PMID:23651456; located in, EXP PMID:20713508; located in, EXP PMID:22882210
- bdbC (Disulfide bond formation protein C): located in, EXP PMID:20713508
- ycdA (Uncharacterized lipoprotein YcdA): located in, EXP PMID:22882210
- atpA (ATP synthase subunit alpha): located in, EXP PMID:20713508
- floT (Flotillin-like protein FloT): located in, EXP PMID:23651456; located in, EXP PMID:22882210; located in, EXP PMID:23249255
- sdhA (Succinate dehydrogenase flavoprotein subunit): located in, EXP PMID:23651456
- atpH (ATP synthase subunit delta): located in, EXP PMID:23651456
- resC (Cytochrome c biogenesis protein ResC): located in, EXP PMID:23651456
- atpG (ATP synthase gamma chain): located in, EXP PMID:23651456
- nagP (PTS system N-acetylglucosamine-specific EIICB component): located in, EXP PMID:23651456
- dacA (D-alanyl-D-alanine carboxypeptidase DacA): located in, EXP PMID:22882210; located in, EXP PMID:23651456; located in, EXP PMID:20713508
- nfeD2 (Membrane protein NfeD2): located in, EXP PMID:27362352; located in, EXP PMID:22753055
- yxeM (Probable amino-acid-binding protein YxeM): located in, EXP PMID:22882210
- secA (Protein translocase subunit SecA): located in, EXP PMID:27362352
- resE (Sensor histidine kinase ResE): located in, EXP PMID:27362352; located in, EXP PMID:25909364
- yeeF (Toxin YeeF): located in, EXP PMID:22882210
- ftsX (Cell division protein FtsX): located in, EXP PMID:23651456
- yxeB (Iron(3+)-hydroxamate-binding protein YxeB): located in, EXP PMID:22882210; located in, EXP PMID:20713508
- floA (Flotillin-like protein FloA): located in, EXP PMID:27362352; located in, EXP PMID:22882210; located in, EXP PMID:25909364
- mreBH: located in, EXP PMID:22882210
- oppB (Oligopeptide transport system permease protein OppB): located in, EXP PMID:20713508
- secY (Protein translocase subunit SecY): located in, EXP PMID:23651456
- qoxA (Quinol oxidase subunit 2): located in, EXP PMID:22882210; located in, EXP PMID:23651456
- ykwC (Uncharacterized oxidoreductase YkwC): located in, EXP PMID:22882210

peptidoglycan-based cell wall (cellular component, GO:0009274)
- epr: is active in, IDA PMID:17666034
- vpr: is active in, IDA PMID:17666034
- aprE: is active in, IDA PMID:17666034

pilus (cellular component, GO:0009289)
- comGC (Competence protein ComGC): located in, ISS
- comGF (Competence protein ComGF): located in, ISS

plasma membrane (cellular component, GO:0005886)
- glcD (Glycolate oxidase subunit GlcD): located in, ISS
- ponA (Penicillin-binding protein 1A/1B): located in, EXP PMID:10322023
- ywjA: located in, EXP PMID:22882210; located in, EXP PMID:20713508
- gtaB: located in, EXP PMID:23651456
- yknZ: located in, EXP PMID:22707703; located in, EXP PMID:22882210; located in, EXP PMID:20713508
- fhuD: located in, EXP PMID:20713508
- bdbD: located in, EXP PMID:22882210; located in, EXP PMID:20713508
- pbpA (Penicillin-binding protein 2A): located in, EXP PMID:3080407
- spoVD (Stage V sporulation protein D): located in, EXP PMID:8289242
- srtD (Sortase D): located in, EXP PMID:22020651
- gerD (Spore germination protein GerD): part of, IDA PMID:19332816
- pbpB (Penicillin-binding protein 2B): located in, EXP PMID:8244929; located in, EXP PMID:3080407
- dnaB: located in, EXP PMID:15186423; located in, EXP PMID:20071750
- pbpC: located in, EXP PMID:22882210; located in, EXP PMID:20713508; located in, EXP PMID:3080407
- fhuB: located in, EXP PMID:20713508
- efeU (Iron permease EfeU): located in, EXP PMID:23764491
- gdpP (Cyclic-di-AMP phosphodiesterase GdpP): located in, EXP PMID:21566650
- ftsH: located in, EXP PMID:22882210; located in, EXP PMID:27362352; located in, EXP PMID:23651456
- cdaA (Cyclic di-AMP synthase CdaA): located in, IDA PMID:26240071
- nupN: located in, EXP PMID:22882210
- feuA: located in, EXP PMID:20713508; located in, EXP PMID:22882210
- rbsB: located in, EXP PMID:23651456; located in, EXP PMID:22882210
- pucI (Allantoin permease): located in, EXP PMID:26967546
- dltB (Teichoic acid D-alanyltransferase): located in, ISS
- yknX (Putative efflux system component YknX): located in, EXP PMID:22707703
- efeM: located in, EXP PMID:23764491
- yerH: located in, EXP PMID:22882210
- gltT: located in, EXP PMID:23651456
- dynA (Dynamin-like protein A): located in, EXP PMID:21205012; located in, EXP PMID:23060960
- yhfQ: located in, EXP PMID:23651456
- yloB (Calcium-transporting ATPase): located in, EXP PMID:12161109
- glnK (Sensor histidine kinase GlnK): located in, EXP PMID:17001076
- corA (Magnesium transport protein CorA): located in, EXP PMID:15231793
- bsrG (Small toxic protein BsrG): located in, EXP PMID:26234942
- yknY (Uncharacterized ABC transporter ATP-binding protein YknY): located in, EXP PMID:22707703
- ftsA (Cell division protein FtsA): located in, ISS
- ezrA: located in, EXP PMID:24222488; located in, EXP PMID:22882210
- znuA: located in, EXP PMID:22882210
- ypuA: located in, EXP PMID:22882210
- yfiY: located in, EXP PMID:23651456
- sppA: located in, EXP PMID:23651456
- atpD: located in, EXP PMID:20713508
- feuB: located in, EXP PMID:22882210; located in, EXP PMID:20713508
- mcpB: located in, EXP PMID:23651456
- tseB (Probable cell wall elongation regulator TseB): located in, EXP PMID:34411374; located in, EXP PMID:25954268
- kimA (Potassium transporter KimA): located in, EXP PMID:32005818
- opuAC: located in, EXP PMID:23651456; located in, EXP PMID:7622480
- gltP (Proton/glutamate-aspartate symporter): located in, EXP PMID:7751298
- mcpA: located in, EXP PMID:23651456
- ftsW (Probable peptidoglycan glycosyltransferase FtsW): located in, ISS
- mreC: located in, EXP PMID:22882210; located in, IDA PMID:15745453; located in, IDA PMID:16101995
- mntA: located in, EXP PMID:23651456
- spoVAD (Stage V sporulation protein AD): part of, IDA PMID:16077113
- tagU: located in, EXP PMID:23651456
- kinC: located in, EXP PMID:27362352; located in, EXP PMID:20713508; located in, EXP PMID:26297017
- psd (Phosphatidylserine decarboxylase proenzyme): located in, EXP PMID:15743965
- motI: located in, EXP PMID:29196522
- pspA: located in, IDA PMID:34777311
- yclQ: located in, EXP PMID:23651456
- spoIIGA (Sporulation sigma-E factor-processing peptidase): located in, IDA PMID:18378688
- sunI (Sublancin immunity protein SunI): located in, IDA PMID:19047653
- cgoX: located in, EXP PMID:7928957
- mcpC: located in, EXP PMID:23651456
- ydjI (SPFH domain-containing protein YdjI): located in, IDA PMID:34777311
- dltD (Protein DltD): located in, ISS
- prsA: located in, EXP PMID:22882210; located in, EXP PMID:20713508
- oppA: located in, EXP PMID:23651456; located in, EXP PMID:22882210; located in, EXP PMID:20713508
- bdbC: located in, EXP PMID:20713508
- ycdA: located in, EXP PMID:22882210
- atpA: located in, EXP PMID:20713508
- mscL (Large-conductance mechanosensitive channel): located in, EXP PMID:9632260
- pgpB (Phosphatidylglycerophosphatase B): located in, EXP PMID:28168443; located in, EXP PMID:30272004
- floT: located in, EXP PMID:19383680; located in, EXP PMID:25909364; located in, EXP PMID:22753055
- sdhA: located in, EXP PMID:23651456; located in, ISS
- cimH (Citrate/malate-proton symporter): located in, EXP PMID:11566984
- efeB: located in, EXP PMID:23764491
- ydiL (Putative membrane peptidase YdiL): located in, ISS
- atpH: located in, EXP PMID:23651456
- resC: located in, EXP PMID:23651456
- atpG: located in, EXP PMID:23651456
- nagP: located in, EXP PMID:23651456
- ctaA (Heme A synthase): located in, EXP PMID:7961419; located in, EXP PMID:12206660; located in, EXP PMID:30397130
- dacA: located in, EXP PMID:22882210; located in, EXP PMID:20713508
- glcF (Probable glycolate oxidase iron-sulfur subunit): located in, ISS
- nfeD2: located in, EXP PMID:27362352
- yxeM: located in, EXP PMID:22882210
- secA: located in, EXP PMID:27362352
- prkC: located in, IDA PMID:18984160
- ywpG (Protein YwpG): located in, EXP PMID:23060960
- yeeF: located in, EXP PMID:22882210
- ftsX: located in, IDA PMID:18573177; located in, EXP PMID:23651456
- chaA (Ca(2+)/H(+) antiporter ChaA): located in, IDA PMID:23798403
- comC (Prepilin leader peptidase/N-methyltransferase): located in, ISS
- yxeB: located in, EXP PMID:20713508; located in, EXP PMID:22882210
- floA: located in, EXP PMID:22882210; located in, EXP PMID:27362352; located in, EXP PMID:25909364
- rodA (Peptidoglycan glycosyltransferase RodA): located in, EXP PMID:27525505
- comQ (Tryptophan prenyltransferase ComQ): located in, ISS
- ftsE (Cell division ATP-binding protein FtsE): located in, IDA PMID:18573177
- yknW (Membrane protein YknW): located in, EXP PMID:22707703
- oppB: located in, EXP PMID:20713508
- secY: located in, EXP PMID:23651456
- qoxA: located in, EXP PMID:22882210; located in, EXP PMID:23651456
- yneK (Membrane protein YneK): located in, EXP PMID:23060960
- ykwC: located in, EXP PMID:22882210

protein-DNA complex (cellular component, GO:0032993)
- csoR (Copper-sensing transcriptional repressor CsoR): part of, IPI with RefSeq:NC_000964.3 PMID:18048925
- yvaP (Uncharacterized HTH-type transcriptional regulator YvaP): part of, IPI with RefSeq:NC_000964.3 PMID:20639328; part of, IMP PMID:20639328
- cymR (HTH-type transcriptional regulator CymR): part of, IDA PMID:17056751; part of, IDA PMID:18974048
- yodB (HTH-type transcriptional regulator YodB): part of, IPI with RefSeq:NC_000964.3 PMID:17158660; part of, IPI with RefSeq:NC_000964.3 PMID:20639328; part of, IMP PMID:17158660
- zur (Zinc-specific metallo-regulatory protein): part of, IPI with RefSeq:NC_000964.3 PMID:12426338; part of, IPI with RefSeq:NC_000964.3 PMID:9811636; part of, IMP PMID:18344368
- cysK (Cysteine synthase): part of, IDA PMID:17056751; part of, IDA PMID:18974048
- ccpA (Catabolite control protein A): part of, IPI with RefSeq:NC_000964.3 PMID:12100558; part of, IPI with RefSeq:NC_000964.3 PMID:15916606; part of, IPI with RefSeq:NC_000964.3 PMID:23123903
- codY (Global transcriptional regulator CodY): part of, IPI with RefSeq:NC_000964.3 PMID:15228537; part of, IPI with RefSeq:NC_000964.3 PMID:18083814; part of, IPI with RefSeq:NC_000964.3 PMID:21699902
- fur (Ferric uptake regulation protein): part of, IPI with RefSeq:NC_000964.3 PMID:12354229; part of, IPI with RefSeq:NC_000964.3 PMID:14563870
- perR (Peroxide operon regulator): part of, IPI with RefSeq:NC_000964.3 PMID:11532148; part of, IPI with RefSeq:NC_000964.3 PMID:12029044; part of, IPI with RefSeq:NC_000964.3 PMID:12180919

protein-containing complex (cellular component, GO:0032991)
- cymR: part of, IDA PMID:18974048
- yosS (SPbeta prophage-derived deoxyuridine 5'-triphosphate nucleotidohydrolase YosS): part of, IDA PMID:15939294
- cysK: part of, IDA PMID:18974048

ribonuclease P complex (cellular component, GO:0030677)
- rnpA (Ribonuclease P protein component): part of, IDA PMID:11258888

ribosome (cellular component, GO:0005840)
- cshA: colocalizes with, IDA PMID:16861794

spore inner membrane (cellular component, GO:0140549)
- gerD: located in, EXP PMID:18556788; located in, EXP PMID:21696470
- prkC: located in, EXP PMID:18984160

spore wall (cellular component, GO:0031160)
- gerD: part of, IDA PMID:19332816
- spoIVA: located in, IDA PMID:9922240; located in, IDA PMID:17427285; located in, IDA PMID:18691972
- spoVAD: part of, IDA PMID:16077113
- gerQ (Spore coat protein GerQ): located in, IDA PMID:19933362; located in, IDA PMID:16936016

2-oxobutyrate biosynthetic process (biological process, GO:0046360)
- ridA (2-iminobutanoate/2-iminopropanoate deaminase): involved in, IDA PMID:22094463

AMP biosynthetic process (biological process, GO:0006167)
- purB (Adenylosuccinate lyase): acts upstream of or within, IDA PMID:8995283

ATP synthesis coupled electron transport (biological process, GO:0042773)
- qoxC (Quinol oxidase subunit 3): involved in, ISS
- qoxB (Quinol oxidase subunit 1): involved in, ISS
- qoxA: involved in, ISS
- qoxD (Quinol oxidase subunit 4): involved in, ISS

D-amino acid catabolic process (biological process, GO:0019478)
- dat (D-alanine aminotransferase): involved in, ISS

DNA damage response (biological process, GO:0006974)
- ccrZ: involved in, IMP PMID:35576203
- yabA (Replication initiation control protein YabA): involved in, IMP PMID:35576203

DNA repair (biological process, GO:0006281)
- recU (Holliday junction resolvase RecU): involved in, IMP PMID:9642195

DNA replication (biological process, GO:0006260)
- dnaB: involved in, IMP PMID:3027697

DNA replication initiation (biological process, GO:0006270)
- dnaA: involved in, IDA PMID:2167836
- ccrZ: involved in, IMP PMID:34373624

DNA restriction-modification system (biological process, GO:0009307)
- ydiP (Type II methyltransferase M2.BsuMI): involved in, IMP PMID:11751814
- ydiO (Type II methyltransferase M1.BsuMI): involved in, IMP PMID:11751814

DNA-templated transcription (biological process, GO:0006351)
- adeR (DNA-binding transcriptional activator AdeR): involved in, IMP PMID:22797752

DNA-templated transcription termination (biological process, GO:0006353)
- rho (Transcription termination factor Rho): involved in, IDA PMID:6445263; involved in, IMP PMID:22383849

L-alanine catabolic process (biological process, GO:0042853)
- ald: involved in, ISS

L-arabinose catabolic process (biological process, GO:0019572)
- araD (L-ribulose-5-phosphate 4-epimerase): involved in, ISS
